Crigler-Najjar syndrome
Homo sapiens, Rat Genome Database disease ontology annotations

A bilirubin metabolic disorder that involves a build up of bilirubin as bilirubin is not being broken down as a result of a lack or deficiency of the enzyme uridine diphosphate glycosyltransferase (UGT).

Identifier: DOID:3803
Synonyms: bilirubin UDP glucuronyl transferase deficiency; Crigler Najar Syndrome; Crigler-Najjar syndrome, type I; Familial Nonhemolytic Unconjugated Hyperbilirubinemia; Hereditary Unconjugated Hyperbilirubinemia
Parent terms: is a syndrome; is a bilirubin metabolic disorder; is a Hereditary Hyperbilirubinemia
Child terms with annotated genes: Crigler Najjar Syndrome, Type 2 (1); Crigler Najjar Syndrome, Type 1 (1)
Evidence codes: EXP inferred from experiment; IAGP association of genotype and phenotype; IMP mutant phenotype; ISO sequence orthology

Genes annotated directly (7):
- UGT1A6 (UDP glucuronosyltransferase family 1 member A6): IAGP from ClinVar PMID:11061796
- UGT1A5 (UDP glucuronosyltransferase family 1 member A5): IAGP from ClinVar PMID:11061796; IAGP from ClinVar PMID:11906189
- UGT1A3 (UDP glucuronosyltransferase family 1 member A3): IAGP from ClinVar PMID:11061796
- UGT1A (UDP glucuronosyltransferase family 1 member A complex locus): IAGP from ClinVar PMID:11906189
- UGT1A4 (UDP glucuronosyltransferase family 1 member A4): IAGP from ClinVar PMID:11061796; IAGP from ClinVar PMID:11906189
- UGT1A9 (UDP glucuronosyltransferase family 1 member A9): IAGP from ClinVar PMID:11061796; IAGP from ClinVar PMID:11906189
- UGT1A1 (UDP glucuronosyltransferase family 1 member A1): EXP from CTD PMID:25370011; IAGP from ClinVar PMID:11061796; IMP PMID:16019265; 2 more | susceptibility, IAGP PMID:9497253 | treatment, IMP PMID:24285217; ISO PMID:22765254
